negative regulation of fibroblast growth factor receptor signaling pathway
Xenopus tropicalis, Gene Ontology annotations

Any process that stops, prevents, or reduces the frequency, rate or extent of fibroblast growth factor receptor signaling pathway activity.

Identifier: GO:0040037
Synonyms: down regulation of fibroblast growth factor receptor signaling pathway; down-regulation of fibroblast growth factor receptor signaling pathway; downregulation of fibroblast growth factor receptor signaling pathway; negative regulation of FGF receptor signaling pathway; negative regulation of FGF receptor signalling pathway; negative regulation of FGFR signaling pathway
Parent terms: is a negative regulation of signal transduction; is a regulation of fibroblast growth factor receptor signaling pathway; is a negative regulation of cellular response to growth factor stimulus
Regulates: negatively regulates fibroblast growth factor receptor signaling pathway
Aspect: biological process
Evidence codes: IBA biological aspect of ancestor; IEA electronic annotation

Genes annotated directly (3):
- dusp4 (dual specificity phosphatase 4): acts upstream of or within, IEA
- sulf2 (sulfatase 2): acts upstream of or within, IEA | involved in, IBA
- sulf1 (sulfatase 1): acts upstream of or within, IEA | involved in, IBA

Genes annotated directly: involved in, IBA (6):
- spry4 (sprouty RTK signaling antagonist 4)
- spry3 (sprouty RTK signaling antagonist 3)
- spry1 (sprouty RTK signaling antagonist 1)
- spry2 (sprouty RTK signaling antagonist 2)
- shisa2 (shisa family member 2)
- gpc1 (glypican 1)
